Organism: Homo sapiens
Source: Harmonizome dataset HuBMAP ASCT+B Augmented with RNA-seq Coexpression
Set type: cell type
Association: gene-cell type associations from curated genetic association studies
Measurement: association by various assays and literature curation

Genes (15):
- GAD2 (glutamate decarboxylase 2)
- TFAP2C (transcription factor AP-2 gamma)
- CHAT (choline O-acetyltransferase)
- TH (tyrosine hydroxylase)
- EBF3 (EBF transcription factor 3)
- TFAP2A (transcription factor AP-2 alpha)
- PYGM (glycogen phosphorylase, muscle associated)
- C1QL1 (complement C1q like 1)
- C1QL2 (complement C1q like 2)
- TFAP2B (transcription factor AP-2 beta)
- SYT2 (synaptotagmin 2)
- SLC6A9 (solute carrier family 6 member 9)
- GAD1 (glutamate decarboxylase 1)
- SATB2 (SATB homeobox 2)
- SST (somatostatin)

Gene list: Eye_CT3_Amacrine Cell
